Solidesulfovibrio magneticus RS-1: curated Gene Ontology annotations
Source: UniProt-GOA
Evidence codes: EXP inferred from experiment; ISS sequence or structural similarity

glycerol kinase activity (molecular function, GO:0004370)
- glpK (Glycerol kinase): enables, ISS

homoserine O-acetyltransferase activity (molecular function, GO:0004414)
- metXA (Homoserine O-acetyltransferase): enables, EXP PMID:28581482

glycerol metabolic process (biological process, GO:0006071)
- glpK: involved in, ISS
